Organism: Homo sapiens
Source: DSigDB
Evidence: ChEMBL activity

Targets (1):
- ALDH1A1 (aldehyde dehydrogenase 1 family member A1): Potency 3548.1 nM

Compound: Buspirone hydrochloride
